GO term: Ric1-Rgp1 guanyl-nucleotide exchange factor complex
Species: Aspergillus nidulans FGSC A4
Database: Gene Ontology annotations
Description: A protein complex that acts as a nucleotide exchange factor for the GTPase Ypt6p, and is required for fusion of endosome-derived vesicles with the Golgi.
Identifier: GO:0034066
Parent terms: is a guanyl-nucleotide exchange factor complex; part of Golgi apparatus
Aspect: cellular component
Evidence codes: IBA biological aspect of ancestor; IEA electronic annotation

Genes annotated directly (2):
- ANIA_01283 (RIC1 family protein): part of, IBA; IEA
- ANIA_06289 (putative intracellular protein transport protein (Sat1)): part of, IBA
